histone-lysine N-methyltransferase activity (GO:0018024)
Saccharomyces cerevisiae, YeastEnrichr library GO Molecular Function 2018

Set type: genes annotated to a Gene Ontology molecular function

Genes (10):
BRE2 DOT1 SDC1 SET1 SET2 SHG1 SPP1 SWD1 SWD2 SWD3
